microRNA set: positive regulation of endothelial tube morphogenesis (GO:1905956)
Species: Mus musculus
Database: miEAA, GO Annotations indirect mature

microRNAs (6):
- mmu-miR-129-1-3p
- mmu-miR-129-2-3p
- mmu-miR-1896
- mmu-miR-3064-5p
- mmu-miR-3071-5p
- mmu-miR-3085-3p
